Organism: Danio rerio
Source: ZFIN single-gene phenotypes, by affected structure or process
Aspect: biological process

Genes whose perturbation gives this phenotype (4):
- apc (APC regulator of WNT signaling pathway): (disrupted) apc<hu745/hu745> ZDB-PUB-090422-15
- gfer (growth factor, augmenter of liver regeneration (ERV1 homolog, S. cerevisiae)): (disrupted) WT + MO1-gfer ZDB-PUB-120202-15
- grna (granulin a): (disrupted) WT + MO5-grna + MO6-grna ZDB-PUB-101027-24
- mir122 (microRNA 122): (disrupted) WT + MO1-mir122 ZDB-PUB-110920-32

Phenotype: hepatocyte differentiation
The process in which a relatively unspecialized cell acquires the specialized features of a hepatocyte. A hepatocyte is specialized epithelial cell that is organized into interconnected plates called lobules, and is the main structural component of the liver.
Identifier: GO:0070365
Synonyms: liver cell differentiation
Parent terms: is a epithelial cell differentiation; part of liver development
